Transcription factor: ZNF460 (zinc finger protein 460)
Species: Homo sapiens
Database: ChEA3 tissue library, skin
Content: genes co-expressed with the factor in samples of this tissue

Co-expressed genes (300):
HERC1, DENND4C, CEP350, BLTP1, RALGAPA1, DMXL1, LRBA, AKAP13, RNF169, HECTD1, CRYBG3, BRWD1, ITPR2, SETX, VPS13D, MACF1, CEP192, BRAF, UTRN, ZBTB37, SPAG9, NOTCH2NLA, AHR, RAPGEF5, ZBED6,
ARFGEF2, DDX6, METTL21AP1, SYNE2, ASH1L, BIRC6, SMG1P1, LNPEP, PLCG2, TAOK1, FRYL, SPG11, DIP2B, SMG1P3, WDFY3, RANBP2, MON2, TIGD1, TCP11L2, ARHGEF12, MYCBP2, UBR5, MED13, KMT2C, VPS13C,
SMCHD1, RLF, USP24, SMG1, ARHGAP5, B4GALNT2, PHF3, KDM3A, TLR1, RP11-17E4.1, NBPF19, NIPBL, RLIM, MYO9A, KIF13B, DOP1A, PCNX1, AC096921.2, NR2C2, RELL1, ATM, GPR79P, DICER1, MED13L, ALDH7A1P2,
MGA, NRSN1, BTAF1, JMJD1C, PLXDC2, U51561.1, DYRK1A, GAB1, ACOX1, CLASP2, RP5-916O11.3, USP34, DOCK4, PATJ, HELZ, PCM1, H1-4, AHNAK, CHD1, TRAPPC8, HAPSTR1, KLHL11, NSD1, GAS7, ANKHD1,
ZNF75BP, DOCK1, AC069063.1, IL16, LYST, AKAP9, RIF1, WDR7, MBNL3, ANKRD17, ITPR1, ZZEF1, SP1, PTAR1, ARHGAP32, TET2, PRKCH, NBAS, SYNE1, WDR26, BCL2, RP11-445J14.1, VPS13A, TAS2R30, ZNF704,
RP11-46I1.2, SP3, TRIP12, TRPS1, CCSER1, RELCH, PDSS1P1, SNRK, PIK3C2A, ACAP2, AC022819.1, LDLRAD4, MKLN1, SMAD2, ATP11B, ZNF638, IVNS1ABP, NEBL, BAZ2B, RBL2, THADA, FPR3, CHD6, SESN3, ITSN2,
RP11-797J4.1, NDUFS1, DISC1, KMT2A, RP11-508N12.3, MTR, SMG1P2, HMBOX1, GLRX5, SNX13, RP11-767L7.2, HECTD4, SECISBP2L, UBN2, KDM4C, ANK2, ATR, ERVW-1, DDX17, ESYT2, ATG2B, KAT6A, CTD-2146O16.1, RESF1, SPARCL1,
AC104058.1, RALGAPA2, MEGF11, LIMD1, H2AC20, RP11-155N3.4, NDUFA3P2, SFMBT2, ANKRD50, WDR33, ANKRD36, MDN1, PARP8, HUWE1, UBR3, ERCC6L2, ERBB3, MGAT4A, PNRC1, ZFYVE26, DSC1, RIC1, ITGA9, PTPRJ, ELF2,
PPP1R12B, FLG2, ZNF805, BACH1, KIDINS220, RP11-384A12.1, ABCA12, FNTA, STRN, PRR14L, NUFIP2, FHIP1A, NKTR, FGD4, MPEG1, H2BC4, UNC80, COX6CP17, PLD1, ZNF776, PIK3CG, NRIP1, VCPIP1, LRRK2, H1-2,
SCAF11, APOL4, BTK, GCOM1, ZNF562, HIPK3, PHIP, ELK4, SF3B1, PIK3R1, AVL9, NOTCH2, PBRM1, APOL6, CEP68, TNKS2, HMCN1, CKMT2, TASOR2, UBR4, CSGALNACT1, CLASP1, STAG1, NAIP, GOLGB1,
NUDT19P4, FARP2, RICTOR, FGL2, CTSS, RP11-627K11.3, QSER1, ZNF644, CNOT1, CD93, SMG1P5, NF1, VENTXP6, EDDM3CP, ERAP1, CYLD, RBM15, FRMD4B, ZBTB10, ARHGAP42, PRKD3, KLHL24, NFAT5, CHD9, PDHA1P1,
LTN1, KANSL1L, RP11-689E3.2, LONP2, ZNF736, SACK1B, GNA13, XPO4, RIMBP3, MAP3K2, PARM1, MBNL1, HLA-DMB, AC004022.8, CSF1R, CENPC, CMKLR1, ATP13A4, AIG1P1, ZC3H12C, BPTF, NBPF10, RP11-56H7.2, XKRX, WAPL
